microRNA set: 'de novo' protein folding (GO:0006458)
Species: Homo sapiens
Database: miEAA, GO Annotations indirect mature

microRNAs (101):
- hsa-miR-1-3p
- hsa-miR-103a-3p
- hsa-miR-106a-3p
- hsa-miR-1250-3p
- hsa-miR-125b-5p
- hsa-miR-1277-5p
- hsa-miR-1297
- hsa-miR-134-5p
- hsa-miR-137-3p
- hsa-miR-151a-5p
- hsa-miR-151b
- hsa-miR-15a-5p
- hsa-miR-15b-5p
- hsa-miR-16-5p
- hsa-miR-181a-5p
- hsa-miR-181b-5p
- hsa-miR-181c-5p
- hsa-miR-181d-5p
- hsa-miR-195-5p
- hsa-miR-197-3p
- hsa-miR-214-3p
- hsa-miR-218-5p
- hsa-miR-24-3p
- hsa-miR-25-3p
- hsa-miR-26a-5p
- hsa-miR-26b-5p
- hsa-miR-3118
- hsa-miR-3125
- hsa-miR-3136-5p
- hsa-miR-3150b-3p
- hsa-miR-3167
- hsa-miR-32-5p
- hsa-miR-320a-3p
- hsa-miR-324-5p
- hsa-miR-331-3p
- hsa-miR-335-3p
- hsa-miR-33a-3p
- hsa-miR-34a-5p
- hsa-miR-3606-3p
- hsa-miR-363-3p
- hsa-miR-367-3p
- hsa-miR-3672
- hsa-miR-369-3p
- hsa-miR-374a-5p
- hsa-miR-374b-5p
- hsa-miR-375-3p
- hsa-miR-3916
- hsa-miR-3925-5p
- hsa-miR-410-3p
- hsa-miR-424-5p
- hsa-miR-4261
- hsa-miR-4262
- hsa-miR-4271
- hsa-miR-4282
- hsa-miR-433-3p
- hsa-miR-4439
- hsa-miR-4465
- hsa-miR-4496
- hsa-miR-4513
- hsa-miR-451b
- hsa-miR-4725-3p
- hsa-miR-4784
- hsa-miR-497-5p
- hsa-miR-498-5p
- hsa-miR-5003-3p
- hsa-miR-5011-5p
- hsa-miR-505-5p
- hsa-miR-513a-3p
- hsa-miR-513c-3p
- hsa-miR-541-5p
- hsa-miR-543
- hsa-miR-548a-3p
- hsa-miR-548ar-3p
- hsa-miR-548az-3p
- hsa-miR-548c-3p
- hsa-miR-548e-3p
- hsa-miR-548f-3p
- hsa-miR-5582-3p
- hsa-miR-561-5p
- hsa-miR-5681a
- hsa-miR-5692b
- hsa-miR-5692c
- hsa-miR-577
- hsa-miR-6077
- hsa-miR-6513-3p
- hsa-miR-6516-3p
- hsa-miR-6780b-5p
- hsa-miR-6783-5p
- hsa-miR-6830-5p
- hsa-miR-6835-3p
- hsa-miR-6838-5p
- hsa-miR-6855-3p
- hsa-miR-6857-3p
- hsa-miR-6859-5p
- hsa-miR-6864-3p
- hsa-miR-744-5p
- hsa-miR-873-3p
- hsa-miR-876-5p
- hsa-miR-889-3p
- hsa-miR-92a-3p
- hsa-miR-92b-3p
